Organism: Homo sapiens
Source: Gene Ontology annotations
Aspect: biological process
Evidence codes: IBA biological aspect of ancestor; IDA direct assay; IEA electronic annotation; IMP mutant phenotype; ISS sequence or structural similarity; NAS non-traceable author statement

Genes annotated directly (22):
- NR0B2 (nuclear receptor subfamily 0 group B member 2): involved in, ISS; IBA; IEA
- NPAS2 (neuronal PAS domain protein 2): involved in, IEA; ISS; IBA
- BMAL2 (basic helix-loop-helix ARNT like 2): involved in, IDA PMID:10864977; IEA
- PER3 (period circadian regulator 3): involved in, IBA
- BHLHE40 (basic helix-loop-helix family member e40): involved in, IDA PMID:18411297; IBA; IEA
- PER2 (period circadian regulator 2): involved in, NAS PMID:20840750; ISS; IBA
- CRY2 (cryptochrome circadian regulator 2): involved in, NAS PMID:20840750; ISS; IBA; IEA
- CRY1 (cryptochrome circadian regulator 1): involved in, ISS; IBA; IEA
- RAI1 (retinoic acid induced 1): involved in, IMP PMID:22578325; IBA; IEA
- BHLHE41 (basic helix-loop-helix family member e41): involved in, IBA; IEA
- BMAL1 (basic helix-loop-helix ARNT like 1): involved in, IDA PMID:23229515; IDA PMID:24005054; ISS; IEA
- PPP1CB (protein phosphatase 1 catalytic subunit beta): involved in, ISS; IBA; IEA
- NRIP1 (nuclear receptor interacting protein 1): involved in, IMP PMID:21628546; IBA; IEA
- CIART (circadian associated repressor of transcription): involved in, IEA; ISS; IBA
- MYCBP2 (MYC binding protein 2): involved in, IMP PMID:20534529; IEA
- SIRT1 (sirtuin 1): involved in, IMP PMID:18662546; ISS; IEA
- CLOCK (clock circadian regulator): involved in, IDA PMID:10864977; IMP PMID:21980503; IDA PMID:23229515; IDA PMID:24005054; 4 more
- PASD1 (PAS domain containing repressor 1): involved in, IEA; IBA
- PER1 (period circadian regulator 1): involved in, IDA PMID:18411297; IDA PMID:24005054; IBA; IEA
- HUWE1 (HECT, UBA and WWE domain containing E3 ubiquitin protein ligase 1): involved in, IMP PMID:20534529
- KDM2A (lysine demethylase 2A): involved in, IMP PMID:26037310
- TOP1 (DNA topoisomerase I): involved in, IMP PMID:22904072

Genes annotated directly: involved in, ISS (9):
AHR, CSNK1D, DRD2, DRD3, HDAC2, MTA1, PRMT5, RORC, ZFHX3

Genes annotated directly: involved in, ISS; IEA (34):
PPARA, NR1D1, MYBBP1A, CSNK1E, NCOA2, RELB, USP2, NGFR, HDAC3, MAGED1, KDM8, RBM4B, HDAC1, MC3R, NOCT, PPARGC1A, RORA, CAVIN3, PML, OGT, KDM5A, HNRNPU, NUDT12, PPP1CC, ID2,
ATF4, NAMPT, EGR1, SIRT6, GFPT1, PPP1CA, LGR4, CARTPT, KMT2A

Complexes and other annotated entities (3):
- CLOCK-BMAL1 transcription complex: involved in, IDA PMID:23229515
- CLOCK-BMAL2 transcription complex: involved in, IDA PMID:10864977
- CRY2-PER2 complex: involved in, NAS PMID:20840750

GO term: circadian regulation of gene expression
Any process that modulates the frequency, rate or extent of gene expression such that an expression pattern recurs with a regularity of approximately 24 hours.
Identifier: GO:0032922
Parent terms: is a circadian rhythm; is a regulation of gene expression
